Organism: Mus musculus
Source: Enrichr library MGI Mammalian Phenotype 2017
Set type: genes associated with a phenotype

Genes (15):
Ush1g, Cdh23, Grxcr1, Espn, Cldn14, Adgrv1, Ptprq, Gfi1, Ildr1, Rdx, Tmprss3, Myo7a, Gpsm2, Pls1, Ush1c

Gene set: MP:0004532 abnormal inner hair cell stereociliary bundle morphology
